Organism: Homo sapiens
Source: DSigDB
Evidence: PubChem bioassay activity

Targets (1):
- TSHR (thyroid stimulating hormone receptor): Potency 19.9526 uM

Compound: Coumarin-3-carboxylic acid
